Organism: Homo sapiens
Source: Enrichr library Jensen COMPARTMENTS
Set type: proteins located in a subcellular compartment
Resource: http://compartments.jensenlab.org/

Genes (9):
- LAMB2 (laminin subunit beta 2)
- NES (nestin)
- LAMB3 (laminin subunit beta 3)
- PLEK (pleckstrin)
- GABARAPL2 (GABA type A receptor associated protein like 2)
- SELL (selectin L)
- ATG7 (autophagy related 7)
- GABARAPL1 (GABA type A receptor associated protein like 1)
- H1-8 (H1.8 linker histone)

Set: nucleus-vacuole junction
